GO term: chromosomal DNA methylation maintenance following DNA replication
Species: Danio rerio
Database: Gene Ontology annotations
Description: The process that maintains methylated cytosine in newly synthesized DNA following DNA replication. After the establishment of novel DNA methylation marks, the newly created patterns must be faithfully transmitted by maintenance DNA methyltransferases during cell division.
Identifier: GO:0141119
Synonyms: DNA methylation maintenance following cell division; DNA methylation maintenance following DNA replication; genome methylation maintenance following DNA replication
Parent terms: is a chromatin organization
Aspect: biological process
Evidence codes: ISS sequence or structural similarity

Genes annotated directly (1):
- uhrf1 (ubiquitin-like with PHD and ring finger domains 1): involved in, ISS
